# MAFG (MAF bZIP transcription factor G)

Organism: Homo sapiens
Source: ChEA3 tissue library, retina
Content: genes co-expressed with the factor in samples of this tissue

Co-expressed genes (300):
TICAM1, ZDHHC7, VASP, PXDC1, EPHA2, PPP1R15A, ZNF598, CTTN, LAMP1, TNFRSF10B, ESYT1, SLC35A2, PPP1R18, IRAK1, EIF2S2, FLII, ELK1, CLCF1, ITGA3, SERPINB8, SLC25A43, CCDC137, CEBPB, LRRC8E, ADAT3,
DSG2, RGS19, FLNA, TOR4A, MGAT4B, AXIN1, BAX, CAP1, PVR, NIBAN2, PPM1F, PLCB3, AIFM2, PFN1, RBCK1, CALR, SNX9, GANAB, C17orf67, LRRC42, TNFRSF12A, KRT18, NIP7, POFUT1, MICAL2,
RGL3, TBC1D2, IGF2R, DPP9, DAPK3, ULBP2, STT3A, GCSAM, ATG101, SACK1G, TPD52L2, TMEM43, PLIN3, ELL, BCAR3, HDAC7, EIF5A, SAE1, THOC6, CHMP4C, UBE2J2, EIF3I, SLC16A13, JOSD1, ILK,
TRIM25, ARHGEF1, KCTD5, SNAI1, BATF3, ANKRD11, MED10, CLIC1, MYL12A, REXO2, ULBP3, DHX37, S100A3, CTU2, AJUBA, PLP2, NECAP2, GNA12, ISG15, DGKZ, MAP7D3, ARFGAP1, CANT1, MAP2K3, MSANTD3,
STC2, PLEKHM2, LRRC59, SP6, RRAS2, SZRD1, WDR4, TRADD, CCDC102A, SQSTM1, CSNK1D, ZYX, STEAP3, TUFT1, ARPC1B, FBLIM1, ARHGEF10, MYO1C, YKT6, UAP1, RAB29, CAPN2, SYDE1, MYDGF, CC2D1B,
TLN1, RP11-45M22.4, AMDHD2, RAI14, ITPA, PTBP1, TAGLN2, SHKBP1, AC093616.4, SPR, TWF2, SH3KBP1, PIEZO1, UBE2Z, CCN1, ASAP1, ADISSP, TCF3, NANS, MAPK12, DLC1, SPATA2L, CTNNA1, KIF1C, TMPRSS9,
M6PR, DVL1, PSMG1, EDEM1, BAG3, MLX, ATP8B2, TNNT1, ARHGEF28, ICAM3, RRAS, ARPC2, HYOU1, ACTN1, PLEKHF1, IQGAP1, TFE3, CTU1, TRABD, CKLF-CMTM1, KPNB1, RAB43, SLC52A2, AC108463.2, DYNLT4,
SLC25A1P5, SIRT7, SH2D5, LOXL2, NR2C2AP, ITGB1P1, PLEKHN1, TGOLN2, FAM120A, MYBBP1A, HSD17B1P1, EMP3, UCN2, PLOD3, TMED7-TICAM2, EPOR, GNB2, PABPC4, SEC61A1, SNX7, SLC1A5, POFUT2, CSK, C3orf52, ELF4,
FHL3, KCNJ5-AS1, MSN, ITPKA, WASHC5, MSRB3, GARS1, PCYT1A, CHST7, WDR1, RHOA, TEAD4, ADAM9, PPP4C, PPRC1, PAWR, MBOAT7, NQO1, CAPN15, CELSR1, ARRDC2, HMGA1, FHOD1, RHBDF1, CYFIP1,
ELK3, LRRFIP1, ETHE1, PYCR1, SHMT2, UTP4, TPCN1, DDA1, MYL12B, NCLN, CSRP1, CPNE7, TRIP10, MET, RANGAP1, S100A16, RP4-614O4.11, FTSJ1, RP11-598D12.4, FPGS, ARHGDIA, PLK3, AP5B1, GRWD1, HSP90B1,
INPPL1, TOR1B, VPS26C, HEXIM1, CD151, ASB1, TOMM34, RHOC, AXL, TUBB6, FOXA1, SENP3, TAX1BP3, PPP1R9B, TSSK5P, SYPL1, TRIB3, MYOF, DECR2, GNB1L, EIF4G1, BCL2L12, SWAP70, EIF4EBP1, VAMP7,
STK11, TBC1D20, RAB32, TXNRD1, RNPEP, IFRD2, MAFK, CBR1, RAB34, RTEL1-TNFRSF6B, ACO1, CPNE1, HCG4P3, WDR46, DDX21, VPS4B, CD58, CTC-281F24.5, BRI3, TNIP2, SPATC1L, NKX2-5, CCDC116, ITGB1, RAB35
